Set: Fetal Development-L2-Muscle-Skeletal Muscle Cells
Species: Homo sapiens
Database: Enrichr library Azimuth 2023
Set type: marker genes of a cell type
Resource: https://azimuth.hubmapconsortium.org/

Genes (9):
- MYH3 (myosin heavy chain 3)
- NEB (nebulin)
- CA3 (carbonic anhydrase 3)
- ACTN2 (actinin alpha 2)
- MYBPC1 (myosin binding protein C1)
- MYL11 (myosin light chain 11)
- MYL1 (myosin light chain 1)
- TPM2 (tropomyosin 2)
- TNNC2 (troponin C2, fast skeletal type)
